# inositol pyrophosphates biosynthesis

Organism: Homo sapiens
Source: HumanCyc, ConsensusPathDB

Genes (7):
PPIP5K2, PPIP5K1, IP6K2, IPMK, IP6K3, IPPK, IP6K1
